ZNF226 (zinc finger protein 226)
Homo sapiens, ChEA3 tissue library, innate immunity

Content: genes co-expressed with the factor in samples of this tissue

Co-expressed genes (300):
IQCH, BPIFC, RPS3AP33, RP11-708L7.9, LL0XNC01-221F2.2, RP11-392O18.2, CBLL2, AC069063.2, NDUFA5P11, RP11-624D20.1, OSTCP8, RBPJP6, GTSF1L, RP11-239C9.1, AC008427.2, RP11-116B19.2, COX6CP17, RP11-536P16.5, RP11-417N10.3, MAGEA8, RP11-641C17.3, RP11-639F1.3, AC009237.8, RP11-180P8.5, RP11-349G13.3,
MRPS18BP2, OR7E102P, SNRPGP5, AC092610.12, RP11-763B22.11, ELMO2P1, RP11-1006G14.3, TMEM225, IGLV1-44, CTD-2562G15.2, BDP1P, RP11-479O9.3, MRAP, RP11-298C3.2, RPL34P22, RP11-248J23.7, RP11-401E9.3, RPL5P4, MRPL49P1, HMGN2P31, RP11-1275J23.3, RP1-300I2.2, TUFMP1, PPIAP16, RP11-54F2.1,
CFAP57, ZNF123P, TDRD15, ZNF573, RP11-809N8.5, LINGO4, AC069513.1, AC006539.2, RP11-152C15.1, ZNF80, OSTCP1, MTERF4, TLCD4-RWDD3, KRT8P15, RP11-435F17.3, ATP5PDP4, RP11-137N23.1, RP11-758G22.2, GRK6P1, RPS13P2, RP11-219G10.1, RP11-359H3.1, GAPDHP25, TRAJ60, EIF4EP1,
DLL3, FANCF, TUBA3D, RP11-48B14.1, ODCP, RNF207, RP11-474D14.2, HNRNPA1P33, ELOA3DP, RP11-83M16.3, HNRNPA1P55, IGHV4-39, COQ7, RP11-665C16.1, RP11-548K12.6, RWDD3, RP11-55J15.2, KLKP1, RSPO1, RFTN1P1, AP1B1P1, CRYZL1, ZNF253, STAMBP, RASGEF1C,
RPL13P2, RP5-1099D15.1, RP3-348I23.3, ERGIC2, HDHD2, RP11-236F9.2, AC213203.1, AC016753.1, RP5-867C24.1, TFF2, RP11-65E22.2, RP11-130L8.3, RPL3P9, ZNF681, BEND5, NRN1L, RP11-209A2.1, PDE1A, PMS2, SPDYE8, NLGN4Y, RP11-490K7.1, HNRNPA1P15, RP11-460N20.4, PLCXD2,
MKS1, PRMT2, SLC25A14, TBC1D32, CROCCP3, BCKDHB, RP11-708L7.7, TRIM46, RP11-208G20.2, ZNF750, L3HYPDH, PEX13, ABRA, CCDC160, ZNF19, RPS4XP8, ZFP2, ZNF287, RPSAP45, SCFD1, C12orf43, ZNF781, ADGRF3, PDHB, DOLPP1,
RBBP4, ZNF879, STAM2, WNT4, NPM1P21, GFOD2, AC009022.1, MYL10, POLR1E, TYRO3P, ALDH5A1, ZNF512, NAP1L4P1, HNRNPCP3, CAAP1, RSU1P2, RP11-33B1.1, WRAP53, PSME3IP1, CTPS2, RP11-267J23.4, ACADM, PDS5B, ZNF286A, SLC30A8,
MON1B, KIF7, TCTN1, ANKRD26, NBPF13P, DENR, CA14, ZNF229, RSPRY1, FBXW2, ZNF44, HNRNPMP1, CEP57, GPR135, GLOD4, DFFA, EARS2, EEFSEC, MRPL42, RP11-40A7.2, C12orf76, BRD8, AGPAT5, RPAIN, MAK,
TRMT1L, ZFP14, SEC11A, FBXO22, WDR48, GLT8D1, MED28, RP11-745A24.2, AFAP1L2, SUGT1, PAFAH1B3, IMPDH2, KBTBD7, SIRT5, VTA1, ZNF605, ZNF160, HOXA6, ARB2A, SIKE1, ZSCAN16, C9orf78, CWC27, ZSCAN2, TRAF2,
SKA2, ZNF33A, DYNC2LI1, PASK, SETP14, GTF2IP11, H3P16, RP11-506B6.7, IFT38, TCEA1P2, NSUN5P1, SUMO2, THUMPD3, CFAP298, IGHV4-61, RP11-36C20.1, RPL10P5, IFT80, CNN2P9, JADE1, PCMTD1, SNCB, IFT57, ZNF418, SNHG33,
CLNS1A, ZNF181, CTD-2651B20.5, PIBF1, DNAJB14, ZNF808, ZMAT4, RSRC1, ZNF470, DCAF11, ZFP30, SLC16A14, PHB1P19, KIF27, NDUFS2, SCGB2B2, NDUFA5, PTBP2, RBM5, RP4-809F4.1, RPS3AP47, ZNF69, ZNF148, RPL7P32, ZNF84,
BX004987.1, AASDHPPT, ZNF740, ISY1, KRT19P2, ZNF766, ZNF772, MTIF3, ARHGAP44, MINDY2, PIGM, APOF, GLDC, ZNF770, ZSWIM5, OARD1, ZWILCH, PDE6D, RNF20, ZKSCAN4, DPY19L3, FER1L5, DISP2, TM2D1, ZNF254
